Organism: Homo sapiens
Source: Enrichr library Virus-Host PPI P-HIPSTer 2020
Set type: human proteins that interact, or are predicted to interact, with a virus or viral protein
Resource: http://phipster.org/

Genes (13):
ATM, ESR1, FN1, GRB2, PLD1, RB1, RBL1, RBL2, SACK1F, SIRT1, SRC, STAT1, STAT3

Gene set: Horsepox virus HSPV038 (phospholipase-D-like protein; Provisional)
